# HP_HIP_CONTRACTURE

Organism: Homo sapiens
Source: MSigDB 2026.2.Hs, Human Phenotype Ontology

Hip contracture. Lack of full passive range of motion (restrictions in flexion, extension, or other movements) of the hip joint resulting from structural changes of non-bony tissues, such as muscles, tendons, ligaments, joint capsules and/or skin. [PMID:16214063, PMID:24975760, PMID:31282072]

Members (68):
- ACTA1 (actin alpha 1, skeletal muscle)
- APC2 (APC regulator of Wnt signaling pathway 2)
- BICD2 (BICD cargo adaptor 2)
- BIN1 (bridging integrator 1)
- COL25A1 (collagen type XXV alpha 1 chain)
- COL2A1 (collagen type II alpha 1 chain)
- COL6A2 (collagen type VI alpha 2 chain)
- COL6A3 (collagen type VI alpha 3 chain)
- DONSON (DNA replication fork stabilization factor DONSON)
- DST (dystonin)
- ERCC8 (ERCC excision repair 8, CSA ubiquitin ligase complex subunit)
- ERGIC1 (endoplasmic reticulum-golgi intermediate compartment 1)
- ERLIN2 (ER lipid raft associated 2)
- F8 (coagulation factor VIII)
- FBN2 (fibrillin 2)
- FEM1B (fem-1 homolog B)
- FILIP1 (filamin A interacting protein 1)
- FKBP10 (FKBP prolyl isomerase 10)
- GARS1 (glycyl-tRNA synthetase 1)
- GNB2 (G protein subunit beta 2)
- GNPAT (glyceronephosphate O-acyltransferase)
- GNPTAB (N-acetylglucosamine-1-phosphate transferase subunits alpha and beta)
- HACD1 (3-hydroxyacyl-CoA dehydratase 1)
- HS2ST1 (heparan sulfate 2-O-sulfotransferase 1)
- HSPG2 (heparan sulfate proteoglycan 2)
- ITGA7 (integrin subunit alpha 7)
- KAT6B (lysine acetyltransferase 6B)
- LGI4 (leucine rich repeat LGI family member 4)
- LMNA (lamin A/C)
- MAP3K20 (mitogen-activated protein kinase kinase kinase 20)
- MAP3K7 (mitogen-activated protein kinase kinase kinase 7)
- MMP2 (matrix metallopeptidase 2)
- MUSK (muscle associated receptor tyrosine kinase)
- MYH3 (myosin heavy chain 3)
- MYL1 (myosin light chain 1)
- MYL11 (myosin light chain 11)
- MYL2 (myosin light chain 2)
- NALCN (sodium leak channel, non-selective)
- NFATC2 (nuclear factor of activated T cells 2)
- NSD1 (nuclear receptor binding SET domain protein 1)
- PI4KA (phosphatidylinositol 4-kinase alpha)
- PIGA (phosphatidylinositol glycan anchor biosynthesis class A)
- PIGY (phosphatidylinositol glycan anchor biosynthesis class Y)
- PNPT1 (polyribonucleotide nucleotidyltransferase 1)
- PPFIA3 (PPFI scaffold protein A3)
- PTH1R (parathyroid hormone 1 receptor)
- RMRP (RNA component of mitochondrial RNA processing endoribonuclease)
- RNU4ATAC (RNA, U4atac small nuclear)
- RYR1 (ryanodine receptor 1)
- SCN4A (sodium voltage-gated channel alpha subunit 4)
- SCYL2 (SCY1 like pseudokinase 2)
- SELENON (selenoprotein N)
- SLC10A7 (solute carrier family 10 member 7)
- SLC26A2 (solute carrier family 26 member 2)
- SLC6A9 (solute carrier family 6 member 9)
- SPEG (striated muscle enriched protein kinase)
- TELO2 (telomere maintenance 2)
- TGFB2 (transforming growth factor beta 2)
- THOC2 (THO complex subunit 2)
- TNNT1 (troponin T1, slow skeletal type)
- TPM2 (tropomyosin 2)
- TPM3 (tropomyosin 3)
- TRPV4 (transient receptor potential cation channel subfamily V member 4)
- TTN (titin)
- UBA1 (ubiquitin like modifier activating enzyme 1)
- UNC80 (unc-80 subunit of NALCN channel complex)
- ZBTB20 (zinc finger and BTB domain containing 20)
- ZC4H2 (zinc finger C4H2-type containing)

Exact source: HP:0003273
